Curated Gene Ontology annotations of one organism
Evidence codes: ISS sequence or structural similarity

phenylalanine ammonia-lyase activity (molecular function, GO:0045548)
- PALG2B (Phenylalanine ammonia-lyase G2B): enables, ISS
- PALG4 (Phenylalanine ammonia-lyase G4): enables, ISS
- PALG1 (Phenylalanine ammonia-lyase G1): enables, ISS

trans-cinnamate 4-monooxygenase activity (molecular function, GO:0016710)
- CYP73A16 (Trans-cinnamate 4-monooxygenase): enables, ISS

Organism: Populus sieboldii x Populus grandidentata
